Disease: Behr syndrome
Species: Homo sapiens
Database: Alliance of Genome Resources disease annotations
Description: A nervous system disease characterized by early-onset optic atrophy, ataxia, pyramidal signs, spasticity, and intellectual disability that has material basis in homozygous or compound heterozygous mutation in the OPA1 gene on chromosome 3q29.
Identifier: DOID:0111580
Synonyms: ABORTIVE CEREBELLAR ATAXIA; Abortive cerebellar ataxia (BEHRS); BEHRS; infantile hereditary optic atrophy, Behr complicated form of; infantile hereditary optic atrophy, with neurologic abnormalities; optic atrophy in early childhood, associated with ataxia, spasticity, mental retardation, and posterior column sensory loss
Parent terms: is a autosomal recessive disease; is a intellectual disability; is a syndrome; is a optic atrophy; is a Hearing Loss; is a Ataxia; is a Spasm
Evidence codes: IAGP association of genotype and phenotype; IEA electronic annotation

Associated genes (1):
- OPA1 (OPA1 mitochondrial dynamin like GTPase): implicated, IAGP | implicated via orthology, IEA based on MGM1 (Sce)
